Organism: Mus musculus
Source: miEAA, miRTarBase mature

microRNAs (11):
mmu-miR-9-3p, mmu-miR-669d-5p, mmu-miR-1195, mmu-miR-3089-5p, mmu-miR-5135, mmu-miR-1199-5p, mmu-miR-709, mmu-miR-490-3p, mmu-miR-298-5p, mmu-miR-9-5p, mmu-miR-671-5p

microRNA set: Scn2b
